# RP11-66B24.2

Organism: Homo sapiens
Source: miEAA, NPInter mature

microRNAs (1):
hsa-miR-106a-3p
